Enteric progenitor cell, Myenteric plexus
Mus musculus, CellMarker 2.0

Papers: Diversification of molecularly defined myenteric neuron classes revealed by single-cell RNA sequencing. Nature neuroscience 2020 (PMID 33288908)
Tissue: Myenteric plexus
Condition: normal

Marker genes (1):
- Sox10 (SRY (sex determining region Y)-box 10): experiment (PMID 33288908)
